# positive regulation of apoptotic cell clearance

Organism: Sus scrofa
Source: Gene Ontology annotations
Aspect: biological process
Evidence codes: IEA electronic annotation

Any process that activates or increases the frequency, rate or extent of apoptotic cell clearance.

Genes annotated directly (2):
- C2 (complement C2): involved in, IEA
- C3 (complement C3): involved in, IEA

Further genes annotated to more specific terms (1):
TREM2

Identifier: GO:2000427
Synonyms: positive regulation of apoptotic cell removal; positive regulation of efferocytosis; positive regulation of programmed cell clearance
Parent terms: is a positive regulation of phagocytosis; is a regulation of apoptotic cell clearance
Regulates: positively regulates apoptotic cell clearance
Child terms with annotated genes: positive regulation of engulfment of apoptotic cell (1)
